Organism: Homo sapiens
Source: miEAA, miRPathDB GO Cellular component mature

microRNAs (1):
hsa-miR-107

microRNA set: integral component of nuclear inner membrane
